HS6ST1
Homo sapiens, miEAA, miRTarBase mature

microRNAs (39):
hsa-miR-1226-5p, hsa-miR-6726-5p, hsa-miR-1304-5p, hsa-miR-4300, hsa-miR-548v, hsa-miR-6133, hsa-miR-3126-5p, hsa-miR-4283, hsa-miR-615-3p, hsa-miR-3185, hsa-miR-6846-5p, hsa-miR-6130, hsa-miR-5591-5p, hsa-miR-4697-5p, hsa-miR-4732-3p, hsa-miR-6848-5p, hsa-miR-4701-3p, hsa-miR-6500-5p, hsa-miR-4731-5p, hsa-miR-4510, hsa-miR-4633-3p, hsa-miR-637, hsa-miR-920, hsa-miR-3658, hsa-miR-6734-5p,
hsa-miR-5692a, hsa-miR-5683, hsa-miR-1262, hsa-miR-6736-5p, hsa-miR-558, hsa-miR-6834-5p, hsa-miR-6129, hsa-miR-6127, hsa-miR-1237-5p, hsa-miR-4487, hsa-miR-4488, hsa-miR-3160-3p, hsa-miR-6875-5p, hsa-miR-7856-5p
